# CUAGCAG

Organism: Arabidopsis thaliana
Source: miEAA, miRBase Seed family mature

microRNAs (1):
- ath-miR780.1
